Organism: Sus scrofa
Source: miEAA, miRTarBase mature

microRNAs (2):
- ssc-miR-34c
- ssc-miR-204

microRNA set: DCX
